Organism: Homo sapiens
Source: DisGeNET, curated associations
Class: Disease or Syndrome

Associated genes (9):
- C9orf72 (C9orf72-SMCR8 complex subunit): score 0.40; ORPHANET; 2 papers
- GRN (granulin precursor): score 0.39; ORPHANET; 2 papers
- MAPT (microtubule associated protein tau): score 0.39; ORPHANET; 1 papers
- TREM2 (triggering receptor expressed on myeloid cells 2): score 0.32; ORPHANET; 2 papers
- SQSTM1 (sequestosome 1): score 0.31; ORPHANET; 1 papers
- PSEN1 (presenilin 1): score 0.30; ORPHANET; 1 papers
- VCP (valosin containing protein): score 0.30; ORPHANET; 1 papers
- CHMP2B (charged multivesicular body protein 2B): score 0.30; ORPHANET; 2 papers
- TMEM106B (transmembrane protein 106B): score 0.30; ORPHANET; 2 papers

Disease: Behavioral variant of frontotemporal dementia
UMLS: C4011788
